Gene list: 12917207-TableS4
Species: Homo sapiens
Database: Enrichr library GeneSigDB
Study: PMID:12917207
Set type: gene signatures transcribed from tables of published papers
Resource: https://pubmed.ncbi.nlm.nih.gov/22110038/

Genes (517):
UBQLN2, RREB1, ATF3, H3-3A, PYGL, IFITM1, MPZL1, PRAF2, RNF7, OGFOD2, CSPG5, HOXB6, RPSA, FIRRM, TCF21, CARM1, CLPTM1L, PRMT1, SLC7A2, HCLS1, SLC15A2, YWHAG, RASSF2, HNRNPA1, RRP9,
UMPS, MMUT, GMEB2, NPM1, SDC1, PTPRS, OXA1L, PSMC2, SCO1, NEK9, NDUFA5, CLSTN1, SLC16A1, HTATIP2, DARS1, WDR45, PRKCD, MYL5, NUP54, SSBP4, FZD1, CHD2, RBM6, HMGA1, NBR1,
RBM22, KLHL21, ZNF511, TMPO, EXOC1, LYSMD4, PRNP, POLG, NDN, HBA1, BAZ1B, COX8A, HDHD3, ACP3, TRPV1, FTH1, SNX17, OTUB2, RARG, MBTPS1, CRCP, CRADD, CYB5B, UGT3A1, GATAD2A,
TMED10, ENC1, COL1A1, SLC35B4, HDAC2, USP22, TRMT1L, PCCB, ARMH1, MRPL41, MYCBP2, RAB13, AP000642.1, AMPD2, TAF1D, KIF14, SIPA1L1, CGB1, RANBP10, AC010619.1, EIF4G1, LDLR, CEP104, RPL37A, TAOK2,
ALDOC, BUD31, SPDEF, TMEM33, NADK, MS4A3, MRPL52, SGPL1, ADGRG5, FGB, ABITRAM, HMGCS2, BLVRA, KDM7A, HNRNPDL, RAP1B, YIPF3, SLC29A1, PARP1, PSMA5, CYTIP, FDPS, ID2, RPS7, MAPK11,
TOR1A, TPM3, NAT10, NMT1, MAP3K11, PYCR1, DNAH2, AUP1, KAT7, GRN, RPLP0, CSF3, PDGFRA, RABGGTB, JKAMP, RNF40, EFEMP2, LCP2, NDRG1, MMADHC, CRAT, USP11, NIT1, PGAP1, KRT1,
GBA2, CASP7, RPL27, NDUFV1, MX1, UVRAG, RPL13, AL513282.2, S100A4, CTSZ, CARD10, METAP2, PRCC, RAB29, TIMELESS, PNPLA4, RGS14, MSN, NDUFA12, BIN1, TROAP, SORD, GPN1, PLPP3, PDP1,
ZBTB43, PGS1, SRGN, KLF5, NDUFB8, NUCKS1, HSD3B1, RPL31, PLOD1, WRNIP1, DMAC1, COA6, KDM6A, GAPDH, GPC2, PRR5, POLR2D, SERINC3, SCAMP5, MLN, SMO, MYH11, SNU13, FRK, PDPK1,
HRAS, CSTF3, ACY1, PLIN2, FCGRT, RSPH6A, PI4K2A, PCK2, CLIC1, BTG1, TWF2, EIF3D, COL4A2, EEA1, FSAF1, RPS26, ATP5MC1, POSTN, ARL4C, CCNG1, UBE3D, SMAD4, AFDN, FOXO4, METTL9,
SERPINF1, GET1, GLIS3, DYNLT1, HOOK2, PCBP1, MS4A6A, LAPTM4B, ARHGAP1, TEK, IKBKG, MME, YTHDC2, MPST, HSPA8, AKT1S1, GOT2, DIPK1B, GJB1, MTOR, SON, ETV1, COPS3, SEPTIN9, C1QL1,
ST3GAL2, EIF4B, VPS29, KCNJ8, ST6GALNAC6, ANPEP, ZC3H11A, DALRD3, SEC23A, GDF15, RPS6, WDR41, DDI2, AC025165.7, SF3B4, MITF, CDK2, FHIP2B, DAG1, LAP3, TRAPPC2, UBP1, TMCO1, TINAGL1, APOBEC3F,
GK, PRKDC, RBM3, MRM2, VOPP1, LGR6, ECHS1, GPT, NME1, MORF4L2, FHOD3, RNASEH2C, ANG, PSMG2, ZWINT, PSENEN, DDX39B, CCN1, STK38L, KCNG4, PPP4R3A, SNPH, CYB561, EEF1D, MAFG,
JOSD1, AC010724.3, GLRX, SLC1A1, EIF5, COL6A3, BFAR, RBM15B, CELA3B, TMEM263, H3-3B, ANKRD16, MRPS22, SNRNP40, HNRNPD, KTI12, SNRPE, SPINK5, SLC38A1, CTNNA1, PTK6, ANKRD13C, PLAU, GORASP1, ZNF165,
MCM3, AAR2, ZFX, EPHB3, POGK, ECI1, BCO2, RPS4X, CSK, ARMCX2, TPT1, MYCN, POLR3D, PTK7, SQLE, GFER, ORMDL3, PAH, MGST2, VMA21, ZBTB4, UTP25, SQSTM1, RPS28, ART3,
ATP2C1, DACT1, RBM33, FAU, IFFO1, TNPO1, RDX, ITM2A, HNRNPAB, APOE, RAN, ACTG1, VIM, MEP1B, AK2, TMEM164, RNASEK, PSME3IP1, ATP5PO, COMT, ISCA1, MINDY2, PLP1, C2CD2L, UTP23,
ATP5ME, LETM1, RBM48, DBP, ARF6, SDC2, HLA-DPB1, NIPSNAP1, EIF3A, SS18L2, REEP5, CDT1, CSNK1D, KIF5C, EFEMP1, CDK1, PPP1R7, HUWE1, CTR9, ATIC, U2AF1L4, ASCL1, GNAI2, RPL35, CERCAM,
CSTB, ILK, PGM1, PEX11A, ARFIP2, IFRD2, CDCA7, AP1AR, XPO7, CD59, HSPD1, FBXO34, MTDH, HOXB13, PRICKLE1, CCL19, CENPL, RBPMS, F2R, VCP, TRIP12, RNF130, AMBP, SFTPC, DENND10,
ANK2, UBE2L6, PEX5, PTPN23, CTSA, PLAGL2, ADGRL2, DUT, BMP1, HBB, AC100786.1, PRMT5, TRAK1, MAPK13, CYP2J2, BRPF1, RPA2, PGAM2, RPS13, EPAS1, PSEN1, ME2, SH3BGRL2, MAT2A, RAPGEF6,
H2AC19, DNALI1, BOLA3, KRTCAP2, PRPF38B, KDM4A, EXOSC1, CALM2, KDSR, GPBP1, KATNB1, TMEM97, GPR160, AC006443.3, EIF3K, OSTC, CSNK2B, RPL14, APOBEC1, BICRA, ARHGEF9, ADSL, MEN1, CDS2, CPA3,
LAS1L, FAXDC2, ELOC, CLN5, FSTL3, IFRD1, EPHA2, VDAC3, FAM187B, AP1S2, NFIL3, MAPKAPK5-AS1, DNAJC19, EFTUD2, EEIG1, BIRC3, CFAP206, PDK4, PGM2, SLC25A20, CTSO, ILDR1, DAB2, KLF11, POLR2E,
CDC123, RNF220, RBMS2, HUS1, DKC1, EEF1A1, ST6GAL1, EIF5B, HOXB5, TEX264, FTL, RABEPK, GMPR, MAFB, EBNA1BP2, HBG1, ZBTB18
